distal arthrogryposis type 1A
Caenorhabditis elegans, Alliance of Genome Resources disease annotations

A distal arthrogryposis type 1 that has material basis in heterozygous mutation in the TPM2 gene on chromosome 9p13.3.

Identifier: DOID:0111597
Synonyms: DA1A
Parent terms: is a autosomal dominant disease; is a distal arthrogryposis type 1
Evidence codes: IEA electronic annotation

Associated genes (2):
- lev-11 (Levamisole resistant protein 11;Tropomyosin;Tropomyosin isoforms a/b/d/f;Tropomyosin isoforms c/e): implicated via orthology, IEA based on TPM2 (Hsa)
- mlc-2 (Myosin regulatory light chain 2): implicated via orthology, IEA based on mylpfa (Dre)
